# late infantile neuronal ceroid lipofuscinosis 5

Organism: Homo sapiens
Source: GenCC gene-disease validity submissions

Genes (1):
- CLN5 (CLN5 lysosomal BMP synthase): supportive (autosomal recessive, Orphanet) PMID:2412666 PMID:34684815

Identifier: MONDO:0979348
